# GO0060009 sertoli cell development

Organism: Homo sapiens
Source: miEAA, miRWalk GO mature

microRNAs (16):
- hsa-let-7a-5p
- hsa-let-7b-5p
- hsa-miR-1-3p
- hsa-miR-101-3p
- hsa-miR-130b-3p
- hsa-miR-145-5p
- hsa-miR-148a-3p
- hsa-miR-16-5p
- hsa-miR-199a-5p
- hsa-miR-19b-3p
- hsa-miR-26b-5p
- hsa-miR-335-5p
- hsa-miR-615-3p
- hsa-miR-877-3p
- hsa-miR-93-5p
- hsa-miR-98-5p
